Teratoma
Homo sapiens, Enrichr library Rare Diseases AutoRIF Gene Lists

Set type: genes associated with a disease
Resource: https://amp.pharm.mssm.edu/geneshot/

Genes (114):
- AFP (alpha fetoprotein)
- AGA (aspartylglucosaminidase)
- ANG (angiogenin)
- AQP4 (aquaporin 4)
- ATM (ATM serine/threonine kinase)
- BAD (BCL2 associated agonist of cell death)
- BAX (BCL2 associated X, apoptosis regulator)
- BCR (BCR activator of RhoGEF and GTPase)
- BIRC5 (baculoviral IAP repeat containing 5)
- BMP4 (bone morphogenetic protein 4)
- BRAF (B-Raf proto-oncogene, serine/threonine kinase)
- C2 (complement C2)
- C3 (complement C3)
- CASP3 (caspase 3)
- CD24 (CD24 molecule)
- CD34 (CD34 molecule)
- CD4 (CD4 molecule)
- CD44 (CD44 molecule (IN blood group))
- CD68 (CD68 molecule)
- CD9 (CD9 molecule)
- CD99 (CD99 molecule (Xg blood group))
- CDK4 (cyclin dependent kinase 4)
- CDKN1A (cyclin dependent kinase inhibitor 1A)
- CDKN2A (cyclin dependent kinase inhibitor 2A)
- CDX2 (caudal type homeobox 2)
- CEACAM5 (CEA cell adhesion molecule 5)
- CRIPTO (cripto, EGF-CFC family member)
- CTNNB1 (catenin beta 1)
- DLK1 (delta like non-canonical Notch ligand 1)
- DMRT1 (doublesex and mab-3 related transcription factor 1)
- DND1 (DND microRNA-mediated repression inhibitor 1)
- DNMT3B (DNA methyltransferase 3 beta)
- EFS (embryonal Fyn-associated substrate)
- EGFR (epidermal growth factor receptor)
- EPCAM (epithelial cell adhesion molecule)
- ERBB2 (erb-b2 receptor tyrosine kinase 2)
- F9 (coagulation factor IX)
- FAS (Fas cell surface death receptor)
- FGF2 (fibroblast growth factor 2)
- FGF4 (fibroblast growth factor 4)
- FOXA2 (forkhead box A2)
- GAN (gigaxonin)
- GATA4 (GATA binding protein 4)
- GDNF (glial cell derived neurotrophic factor)
- GFAP (glial fibrillary acidic protein)
- GPI (glucose-6-phosphate isomerase)
- HMGA1 (high mobility group AT-hook 1)
- HMGA2 (high mobility group AT-hook 2)
- HP (haptoglobin)
- HTT (huntingtin)
- IGF2 (insulin like growth factor 2)
- KIT (KIT proto-oncogene, receptor tyrosine kinase)
- KLF4 (KLF transcription factor 4)
- KRAS (KRas proto-oncogene, GTPase)
- KRT20 (keratin 20)
- KRT7 (keratin 7)
- KY (kyphoscoliosis peptidase)
- LIF (LIF interleukin 6 family cytokine)
- MAL (mal, T cell differentiation protein (MAL blood group))
- MAP2 (microtubule associated protein 2)
- MDM2 (MDM2 proto-oncogene)
- MKI67 (marker of proliferation Ki-67)
- MNX1 (motor neuron and pancreas homeobox 1)
- MSC (musculin)
- MSN (moesin)
- MUC2 (mucin 2, oligomeric mucus/gel-forming)
- MUC5AC (mucin 5AC, oligomeric mucus/gel-forming)
- MYC (MYC proto-oncogene, bHLH transcription factor)
- NANOG (Nanog homeobox)
- NES (nestin)
- NKX2-5 (NK2 homeobox 5)
- NODAL (nodal growth differentiation factor)
- NRAS (NRAS proto-oncogene, GTPase)
- NSF (N-ethylmaleimide sensitive factor, vesicle fusing ATPase)
- OSCAR (osteoclast associated Ig-like receptor)
- PAX6 (paired box 6)
- PCNA (proliferating cell nuclear antigen)
- PDX1 (pancreatic and duodenal homeobox 1)
- PGC (progastricsin)
- PGD (phosphogluconate dehydrogenase)
- POLE (DNA polymerase epsilon, catalytic subunit)
- POMC (proopiomelanocortin)
- POR (cytochrome p450 oxidoreductase)
- POU5F1 (POU class 5 homeobox 1)
- PRKN (parkin RBR E3 ubiquitin protein ligase)
- PTEN (phosphatase and tensin homolog)
- PTS (6-pyruvoyltetrahydropterin synthase)
- REN (renin)
- RET (ret proto-oncogene)
- RHO (rhodopsin)
- RPE (ribulose-5-phosphate-3-epimerase)
- SALL4 (spalt like transcription factor 4)
- SCT (secretin)
- SHH (sonic hedgehog signaling molecule)
- SMARCA4 (SWI/SNF related BAF chromatin remodeling complex subunit ATPase 4)
- SMARCB1 (SWI/SNF related BAF chromatin remodeling complex subunit B1)
- SMS (spermine synthase)
- SOX1 (SRY-box transcription factor 1)
- SOX17 (SRY-box transcription factor 17)
- SOX2 (SRY-box transcription factor 2)
- SRI (sorcin)
- SRY (sex determining region Y)
- STAR (steroidogenic acute regulatory protein)
- STAT3 (signal transducer and activator of transcription 3)
- TCF3 (transcription factor 3)
- TERT (telomerase reverse transcriptase)
- TF (transferrin)
- TG (thyroglobulin)
- TGFB1 (transforming growth factor beta 1)
- TNF (tumor necrosis factor)
- TP53 (tumor protein p53)
- TTF1 (transcription termination factor 1)
- VIP (vasoactive intestinal peptide)
- WT1 (WT1 transcription factor)
